Organism: Homo sapiens
Source: GTRD 20.06 (part 2 of 9)
Method: at least one ChIP-seq meta-cluster of the factor in the promoter, -1000 to +100 bp from the transcription start site

Bound genes, continued:
E2F5, ATP6V1C1, LINC02980, CDC42BPA, NDUFC2-KCTD14, TEX11, ESS2, SMAD6, ZSCAN5B, MTSS2, MDH1B, HSPB8-AS1, TDH-AS1, ANTXR1, MEPCE, HDHD5, PFKFB3-AS1, ANO3, CIBAR2, ZNF385A, QPCTL, AC019257.2, AC026471.3, AL512357.1, LOC102723305,
CCSER1, ACTG1, C1orf174, ANK3, ENSG00000279259, RHBDD3, SLC30A7, RNU6-653P, CTBP1-DT, LINC02028, ENSG00000111780, TTLL6, AC106872.9, ZNF528-AS1, AC044849.1, CAMTA1, WNT10B, OR6J1, CEP192, SH2D2A, POMC, PBK, ENSG00000259550, AC022201.1, TXNDC12,
ACOX2, KATNBL1P1, ENSG00000279575, SIGLEC14, LRRC28, ENSG00000253887, RRM2B, LELP1, GTF2H4, DDX11L2, RPL13AP20, RFFL, AL513323.1, ENSG00000258677, SAE1, ENSG00000179342, LOC390846, LRRC49, RLBP1, UBE2Q2P13, LINC00173, SPOCK1, AC012150.1, AC016405.2, C9,
GRIK4, LEF1-AS1, C3AR1, SPART-AS1, UBR2, SLC2A9-AS1, AC241644.3, HIPK1, CAND2, POLR1H, PRPF4, SLC71A1, DPEP2, RINT1, ALKBH3, DHDDS, MINDY2, ENSG00000270423, SVIP, AL136982.7, RANBP3, ARHGEF19, TBC1D24, ZC3H15, ENSG00000275871,
FOLR1, CNN1, ENSG00000279791, LOC105374989, EBNA1BP2, CSF1, LRP4, IGHV3-41, SNAPC4, RPS15AP1, TRIM59, CHAD, BTBD17, FBXL20, USP39, BTN2A2, BBS7, ITPKB, NIPSNAP2, BCL2L12, GULP1, ENSG00000252211, LOC124906892, STK26, ENSG00000250299,
ENSG00000279229, CLTC, MESP2, CHEK1, ARCN1, ZFHX2, SNX10, ENSG00000259943, ITGB2, ZNF512, MFSD2B, UCK2, ZFX, ZNF17, SECISBP2L, GALNT7-DT, INTS3, CEP43, RPS7P1, STX5-DT, TLX1NB, CPNE5, NEFL, BCAT1, SLC4A8,
LINC00662, LOC124900246, AP2B1, ENSG00000259164, ENSG00000249216, ECM1, TRAF1, POM121C, CHRM2, RNA5SP174, KCNN2, MIR764, TAT-AS1, CLCN3, C1QTNF6, ZNF611, PIP5KL1, LOC105373418, CYP4F60P, AC113418.1, TMEM140, RTN4R, CKS1B, DCXR-DT, SLC9A5,
CHST5, ENSG00000256825, YTHDF2, TIMM10, FSD1L, POLG2, DDHD2, SYF2, PPARD, PRKCB, ENSG00000277922, AC008735.2, SHTN1, INSM2, ENSG00000261369, GPR180, PRICKLE3, PRR16, TUBA1A, ERMN, LINC01925, IVD, AC009686.2, ENSG00000171483, ENSG00000257878,
ENSG00000274922, ATXN7L1, ATXN7, SCUBE1-AS1, HLA-F, ENSG00000183308, ECD, NSG2, ADCK2, COMT, INTS5, PELI2, SNORA70E, CFAP144, ENSG00000263063, ATOSBP1, ARL6IP1, PBXIP1, MINDY4, TNNI1, ARL2, ENSG00000166848, NYNRIN, KMT5B, ANKRD27,
CASP5, RARG, PPP1CA, RPL7P25, ENSG00000251003, NEURL1B, ENSG00000250662, PARP12, PECR, PRPF3, PWWP2B, RN7SL403P, TYK2, ENSG00000197912, RNU6-444P, PSMA7, SCN3B, MIR135B, EMX2, SLC37A2, AL118558.3, NPTX1, ZNF697, DUBR, CHLSN,
ZNF205, CLVS1, OVOL3, LOC100996660, AC092354.1, CHMP3, FBXO5, CXCL2, ANKRD36BP2, LRRN3, AC092336.1, MED12L, RPS15P2, AC005288.1, GTF2A2, MUC16, LOC124904522, TUBGCP5, MIR6803, ENSG00000214289, ENSG00000267699, ENSG00000256861, ARIH1, RNY4P27, MIR5009,
TMEM232, PDE6B, PTGR2, SNRPN, LSM2, UACA, IER2, ETV6, POLR3D, CETN2, TRAPPC9, MESD, FIS1, BAIAP2L2, C3orf52, WSCD2, ENSG00000251360, PFN1, TFDP2, PAPSS2, HAUS7, NLRP4, RBMS1, TPRG1, ZNF175,
PAK1IP1, SMG6, LOC100652758, AC024451.4, CPXM2, EVX1, SEPTIN4-AS1, ZBTB3, ENSG00000237499, NMRK1, EXOSC2, ENSG00000279858, SGPL1, ZKSCAN2-DT, TOMM20, ENSG00000273272, EXOC6, LINC01336, RNU6-843P, LINC02188, SSH1, AL512303.1, SUCLG2-DT, D2HGDH, XRCC4,
ENSG00000260156, ENSG00000214369, EDRF1-DT, LOC100420930, ICA1L, ENSG00000233836, CCDC27, AC068987.3, AC132938.1, ENSG00000215546, VPS33B-DT, LINC01446, NMUR1, MRPL11, TRIM54, HEBP1, MICOS10-DT, RFK, SNRPF-DT, KLC2, GNB1L, LRRC39, PGGT1B, FYRD1, KRCC1,
GOLGB1, AOX1, ARMC5, EPC1-AS1, GHR, LMO1, ENSG00000264443, VIRMA, PRKAB1-AS1, AC025766.1, RIDA, MCTS1, YWHAZ, MEA1, MIR3186, DLL1, ENSG00000280124, ENSG00000224086, IMP4, CBX3P2, MRPS18C, ZC2HC1A, IRAK1, GPS2P1, PTDSS2,
ZCCHC12, AC103702.1, TBP, INSIG1, ACBD7, ENSG00000255760, KCTD17, AC112219.2, POLD2, ENSG00000267360, AC009154.2, GSTO2, ENSG00000225774, IKBKE, PARN, ENSG00000267022, PLEKHJ1, SIX5, STK11, UBTD1, OGFOD2, ATXN7L3B, MSANTD2, SEMA4C, AP003168.2,
PLEKHO2, ABCA15P, MYO1F, OR6C70, CCDC141, POLR3H, ZNF71, MTSS1, ADAMTS7P1, APOL2, ERLIN2, CKMT2-AS1, CIRBP, AC104662.2, RFXANK, SOX13, RNASEH1-DT, AC243585.2, CYP2R1, MIR429, HMX3, ACTR10, ENSG00000272772, INTS11, ZBTB47,
UBR4, MIR3164, TRIB3, ABCG4, AKT3, EYA2, LINC00426, MB, ENSG00000269032, RRM2, MOB3B, INTS2, MEX3C, TMEM205, ANKRD13C-DT, AC105362.1, LCT-AS1, PRPH, DEF8, IPCEF1, RN7SL26P, ESX1, ZNF516-AS1, PDF, CTSA,
ARL10, ENSG00000265168, TRIP12, TK2, KRT79, ENSG00000227753, TTC9-DT, ENSG00000235763, ENSG00000281641, ENSG00000224669, PTPRC, ENSG00000254279, ENSG00000281126, TMEM106C, RNF220, PCAT7, RNA5SP393, AC073050.1, SLF2, COA7, RBBP7, CD274, AL359317.1, RING1, SLC2A2,
MIA2, NOD2, SMARCAL1, RBM14-RBM4, PON2, LINC00656, UNC45A, PLA2G2E, SMARCA4, STRA6, RPS21-DT, AL591686.1, LINC01806, ENSG00000229048, CD300LD, PCBP2, ABCC9, AL357936.1, ENSG00000258805, AC106799.1, ENSG00000228274, AC011374.1, ENSG00000248943, RAB33A, IGF1R,
CISH, EGOT, DUXAP1, AL356481.3, TAFA2, ENSG00000280178, VPS26B, LINC00244, ENSG00000250362, FUT7, CELF3, RORA, ENSG00000235084, ZNF511, LSM12, FYTTD1, SULF2, PIGBOS1, BTNL9, GALNT14, TFCP2, NAPRT, ENSG00000224311, EIF4G1, C2orf68,
SARAF, TAAR9, NPY5R, VTRNA1-3, MTCYBP24, ENSG00000264138, SEMA3B, ATG4B, ZNF678, ENSG00000272663, KHNYN, PPIAP10, SLC9A7, PAH, ENSG00000108442, ERGIC1, SACK1H, BLOC1S5-TXNDC5, LOC100419712, PTK6, XK, MCPH1, RBM12B-DT, LINC02043, LOC105373496,
ZNF41, CEP170, H2BC12, KIAA0930, ENSG00000270710, KRT7, TMEM167A, GPRASP2, AC079834.2, LPCAT3, CHST8, TMEM39A, MTARC2, AL391261.4, SPCS3-AS1, AC005225.1, AC021594.2, MRPL3, NUP54, AC114271.1, LOC100420116, AC016168.1, INKA2, CEACAM5, IDH1,
COX6CP18, YTHDF1P1, ARID1B, SPOCK2, SLCO4A1, SRP72P2, CNN2P10, SFRP1, NRTN, FOXL2, ZBTB14, FHL1, PIANP, RNU4-90P, RPL7P3, CLDN6, LRRC52, LBHD2, BLOC1S2, ZMYM2, AGK-DT, AC095057.2, AC012574.1, MTMR12, ENSG00000272145,
CCBE1, KDELR1, ENSG00000280400, CREM, LINC02901, LARP4B-DT, HELZ, ENSG00000261427, ENSG00000224702, TMEM72, LOC105375781, NEURL4, LOC105371757, MEGF9, RNU6-883P, CD2AP, TRAV21, TMEM184C, ENSG00000236352, GPC4, H2BP8, AC018653.3, AC008982.2, ENSG00000254699, USP30,
TRUB2, MEIG1, PPP3CA, GNAS, ENSG00000261730, AC078852.1, ENSG00000241103, RABL2B, MRPL48, NOD1, FAM193A, TECPR2, FGF12, AC136475.3, ZNF222, SMG5, FGD6, LOC101927993, YWHAE, SLC4A4, VPS50, TOMM34, HSPA8P15, FRG1BP, ENSG00000235616,
QRICH2, FAM124A, NKX3-1, C19orf53, RBFA, SLC35B1, ENSG00000263934, IQUB, CA10, CAMK2N1, LY6S-AS1, MTURN, LINC01990, ENSG00000234076, EPHB1, PANK4, CCDC90B, CHN2, EXOSC7, OGA, C8orf33, GCN1, LINC01287, RNU1-19P, ENSG00000267261,
RN7SKP106, ENSG00000276892, ENSG00000257576, TIMM23B, MTX1, SGTB, HERC4, JTB-DT, LRRC8E, KLF5, NDEL1, MT-ATP6, ENSG00000235347, ENSG00000232273, ENSG00000278200, PRKD1, LINC00485, CIMIP2C, AL021878.2, ZDHHC12, DUSP3, AC135048.2, ZNF587, REEP4, MROH1,
AC007879.3, ENSG00000263482, SCAANT1, ENSG00000229694, MTX3, ARID3C, METTL26, HTD2, C16orf54, AC091979.2, HMCN1, CHRDL1, HSD17B12, ZDHHC23, MAPRE3, SH3GL2, UAP1L1, ENSG00000230216, OGDHL, TEX29, SHKBP1, SWAP70, ENSG00000279410, SNORD114-15, SLIRP-OT1,
PFKFB3, KIF1A, MPZ, ZNF174, ENSG00000249057, MTFR1L, SCG5, JPH4, IL32, TSPOAP1, AC067930.1, CLEC2L, MARCOL, GTF2F1, HAO2-IT1, FUS, SPNS2, ENSG00000280194, CRACD, VMA12, SVBP, AC079298.1, AVP, BANF1, ACSBG1,
RSPO2, MTND5P19, ENSG00000260000, LARP1BP2, LOC124900632, AC010207.1, AL137796.1, ENSG00000236869, CYKILR, ALDOC, DPY19L3-DT, ENSG00000271536, IQCB1, DIAPH1-AS1, RNU5F-2P, NDUFB1, PRPF6, TAF1C, PBX3, TXLNA, RBAK-RBAKDN, ENSG00000269590, COPS8, MYMK, ATP1B2,
TOMM22, AGL, AC100778.1, MAPK8IP3, AP001972.1, ENSG00000223478, MVD, CTTNBP2, ARAP1, SNORD26, COG1, MIR3975, MIR219B, METTL17, LCMT2, AC019294.3, FAM227B, COASY, NCOA2, N4BP2L1, PPP1R14B, RSRP1, ZC3H4, ATP6V0E1, RPL9P16,
BCAR1, MIR4443, ENSG00000214439, AC019131.1, MTG1, ENSG00000237276, XRCC5, GCSH, ETV3, RNU6-1245P, TJP2, ENSG00000256377, ATP5PB, GABARAPL2, TOR1AIP2, CLMB, PHF20L1, PGP, SRSF9, DPEP1, ENSG00000248235, ENSG00000224001, PIGU, C21orf58, STAT1,
LOC124900558, LHX3, LIAS, HYKK, ENSG00000258038, AL160408.3, PCBP1, ITLN2, FPR3, PPP1R2, MIR6737, SLC44A3-AS1, ENSG00000229758, BOK, AC012508.1, PDGFRA, MRPL15, XPO6, DCAF5, H1-4, ENSG00000224334, RNU2-33P, MRPS28, LOC101927557, ENSG00000239911,
GALNT15, ZNF638, ENSG00000234336, PDCD11, ERICH3, URI1, AL049552.1, ENSG00000234026, MRPL45, AC011815.2, ENSG00000213711, BRAT1, BDH2, LAT2, CENPM, PEX5, OSBPL7, FAM237B, TDRD5, SLC6A2, AL662844.4, CSF2RA, ENSG00000116957, IRS2, AC020908.1,
MAPK1, RNU6-1170P, ZG16B, DNAI1, RHOC, ENSG00000253919, RASAL2, MTND5P11, RNU6-575P, ABL1, REPS1, C11orf16, ENOX1, TMEM198, B3GNT5, ENSG00000227038, KRTAP27-1, ENSG00000183022, AC064801.1, GAN, AC096920.1, ZNF781, HAVCR2, TFDP1, VTI1B,
PKN1, COL4A3, LENG9, SFT2D3, RNU6-1037P, AL450344.3, DMTN, AP001099.1, ZNF787, DCTD, ENSG00000279806, FERMT1, LINC00933, AC007686.3, RNU6-951P, TCFL5, RPS24, PES1, R3HDM1, TIGD3, IL36RN, TMEM169, ENSG00000267120, PHYHIPL, SRSF7,
IZUMO1, RPL6P17, PHOSPHO1, CDK20, MIR142HG, PPP1R1C, FRAT2, ENSG00000279648, SRP72, ACAD10, LOC101928596, ENSG00000224728, NBPF9, TRIM59-IFT80, DYNLL1, ENSG00000253549, PHF13, FCGR2A, MMRN1, RNPEPL1, ENSG00000215447, VAMP4, TCF24, RN7SL446P, AFG2B,
RPL21P129, SLC45A1, RNU1-153P, STK11IP, AC012467.1, ALAS1, RPLP0P5, MT1F, PTH1R, LINC01549, TRIM65, SYNJ2BP, FIBCD1, AC010761.2, FIRRM, DRC4, AL162274.1, GABARAP, TRA2B, SOBP, ENSG00000250853, PIR, ANKRD40, CSNK2B, ANKRD13B,
ITPRIPL2, ENSG00000280070, NUP214, ZNF92, IRF2BP2, SETDB2, MIR3659HG, DUX4L34, CCRL2, NDC80, WDR7, HACD2, ENSG00000273908, MADCAM1, DUX4L18, RNA5SP469, PYGO2, ENSG00000280294, AL035427.1, SH2D5, ZNF829, IL4R, KRTAP2-5P, SNRPE, SLC38A8,
PDX1, CLPP, MIR1253, AC004908.2, LMX1B, SPMIP6, CYBC1, ENSG00000278898, GNA14, ITIH4, TACR1, AC133552.5, NAMPT-AS1, PMS2, CHRAC1, TTC41P, KDM6B, MYBL2, APOLD1, ENSG00000224323, GMPSP1, LINC02613, NHLRC4, TRPM4, PMS2P7,
DNAJB11, ENSG00000280180, C1GALT1C1, LENG1, ENSG00000204529, NCAPD3, ENSG00000237139, PRNP, SLCO2B1, ARHGEF26, FAM171B, C1orf54, GFER, EDDM3A, CFAP418, LINC00989, MID1IP1, ENSG00000242244, OSBP2, ENSG00000283586, DLGAP5, TMEM185A, MFRP, AL008582.1, NUP88,
ZNF668, DDHD1-DT, KRABD3, PHRF1, DYNLT3, MCFD2, ENSG00000254616, MAP1S, MAP2K2, SERPINE2, RAI14, SMPDL3A, ENSG00000259341, METRNL, PHF1, ENSG00000226477, RN7SL653P, TMC1, C16orf95-DT, ARRDC3, AC005486.1, TMEM44, ENSG00000237854, SSC5D, THAP5,
PPARGC1A, RNASE12, NSFL1C, EFNB1, AL359182.1, ALDH6A1, KIF26B, MTA3, RPL7AP24, ENSG00000234379, NOLC1, PRIMA1, SDHA, FAM117B, RPL22, NDUFV2-AS1, CFAP20DC, RPS4Y1, AL118508.2, ILRUN-AS1, ENSG00000280537, SUCO, ENSG00000258465, CFAP184, PER2,
KMT5A, ZNF648, GALNT11, BOD1L1, AC087623.2, CD58, LRP4-AS1, APOM, COQ7-DT, ENSG00000232983, TSNAX-DT, FER1L6-AS1, C6orf62, ENSG00000225992, FOSL2-AS1, PLGRKT, GPR78, OTOP2, C2orf80, ENAH, ENSG00000256100, TRAF5, FOXO3, LINC02321, HECW1,
SYAP1, PTGES3, PCARE, NSMCE1-DT, ADD2, AC134312.3, SH2B1, LOC124907725, SEC24A, CIC, TCF25, RBM12, ZNF25-DT, GEMIN7, HEXA, RNU7-105P, KCNH4, AC009509.2, ROCK2, AC100791.1, E2F3, AC114730.2, NIM1K, RN7SL664P, TEN1,
FUT4, ARMH4, NXPH3, FRG1JP, AC108863.2, AP007216.1, COL2A1, TRAPPC8, MCEE, ENSG00000272888, SNRNP27, ENSG00000267924, CYP26B1, FAM216B, RGS17, AC017002.1, ENSG00000230612, ARHGAP19-SLIT1, RPL36P20, TIMM29, ENSG00000253264, IFITM1, AL450992.1, KHDC4, ARHGEF11,
RWDD2B, IGF2BP2, EPS8, SLC25A53, ACOT2, TRABD-AS1, ZFP64, ZNF212, N4BP2, SLC27A4, LCDR, FAS, RBM18, NLRX1, VPS13A, CAPN10-DT, CYP1A2, ENSG00000226443, ACOT1, HIBCH, ENSG00000215317, VPS54, HOXC10, IFNW1, BX005266.1,
DSP-AS1, ZSCAN5A, SLC2A14, ENSG00000141979, AC001226.1, CDH13-AS2, MIR6726, SYN1, TMEM120B, ENSG00000233246, LOC105375070, IFT81, ENSG00000261575, METTL16, AP001107.5, AC136475.4, AC007786.3, ENSG00000238290, ENSG00000267653, PGPEP1L, SCTR-AS1, ENSG00000225642, EXTL3-AS1, DEXI, AC006581.1,
RNF122, SYTL1, LOC124903916, RPH3AL, RN7SL113P, RNASE7, YTHDF3, GRN, ARHGEF25, SEC14L5, ENSG00000227758, ENSG00000280440, AFG3L1P, MRPL36, ENSG00000267352, ENSG00000279322, RRS1, NDUFA7, ENSG00000201533, ENSG00000230039, DSEL-AS1, GIPC2, RBM26-AS1, MTCH2P2, MAFA,
BRI3BP, SCAF4, MTND1P15, DHX30, LOC102724087, SRPRB, SKIL, LRRC59, SMARCAD1, LOC101927708, GCAWKR, WDR47, RN7SL774P, FUOM, ENSG00000234017, BTG3, NDUFS1, ACY3, ENSG00000259867, IFT74, ENSG00000280310, CACYBP, PTPN18, CD33, L3MBTL4-AS1,
LINC00243, MIR182, PXN, KLHDC8A, NDRG1, ENSG00000251463, CFL2, C12orf75, CACNA2D1, ACO2, AC136475.7, MARCHF6-DT, ZFX-AS1, FAXC, PARP14, AL360157.1, GATA4, LINC00304, ALOX12B, ENSG00000227711, RAD23A, SDHAF2, SEC63, SCRN2, NFASC,
RPS27L, DIP2B, LINC01273, MIR3688-2, ATXN2, ME1, DGUOK-AS1, SDC3, H2AC15, AC004706.1, LINC01639, AL449423.1, TESK1, RNF130, ZNF532, ENSG00000253528, RNF144A, AC006449.6, ENSG00000230820, IQCK, NDUFS4, RPL31, ATP2C2, LEPROT, ENSG00000279332,
STK24, LINC02643, ENSG00000234832, XIAP, AC145124.1, GPR176, MIR320A, HOXB6, HDDC2, KLHL6-AS1, DSCAML1, MIR1185-2, MTCL2, NINL, FTH1P6, ENSG00000225741, ENSG00000162840, PPP4R3A, GRAMD1B, AC011479.3, GNA11, AC023302.1, EHHADH, ENSG00000272135, MICOS13,
ENSG00000272657, RDM1, ADIPOR2, NR2F2-AS1, LINC02078, ZNF706, LINC02099, ENSG00000270200, AL358473.1, TAF9, ENSG00000254680, ABCB6, CDK5, ZNF546, ENSG00000268133, MIR4457, ENSG00000250309, MISP3, KDM8, CCDC102B, ARG2, SULT6B1, HTR3A, HISLA, ENSG00000260861,
LINC01992, RNA5S11, SIVA1, AC026471.1, AC124944.1, MIR3137, HCFC1R1, GOLGA6A, ENSG00000283253, ANKRD12, TGFA, FAM66C, TRAP1, C1orf198, ENSG00000273948, AL645465.1, BATF2, TIMM8B, AL356488.2, GABPB1, SNORA80B, REEP3, HCCS, OR52P2P, CAB39L,
AIF1, TRA2A, ENSG00000280850, PIERCE2, CPLANE2, LAMTOR3, LCP1, SMC2, OR1X5P, ADAM15, IFI44L, ZSWIM7, MIR129-2, CRLF2, RAP1GAP2, DPP8, LINC03021, LMO3, IL1RN, ADORA2A, EZH2, TRMT10C, SPCS2, SLC34A2, POLR1G,
CTIF, AC010624.2, KIF5C, ABHD12B, DUT-AS1, USP43, CIAO3, ZBTB1, UBQLN4, TOMM20L, CDK9, PAX8, KLHDC9, MBOAT1, KCTD3, ECHDC3, FLJ13224, RABEPK, NGLY1, MCCC1, AP1S2, COMMD5, NAGLU, ID3, MIR4766,
BDH1, RDH14, JCAD, TJP1, RCE1, AL512288.1, NPM1P30, ENSG00000231884, ENSG00000270299, NLN, DPH5-DT, ZNF703, CEACAM1, PKD2L2, LIPT2-AS1, APRG1, ENSG00000267282, OAZ1, MAGED1, AP006547.1, ASAH1, GPX1, SNORD45C, HMBS, AC018553.2,
IFI27L2, SBDS, AC008494.3, S100A16, RPS6P17, NBPF19, CYP4V2, NAP1L1, NUP133, MUC12-AS1, DPH6, ENSG00000251593, HEG1, HPS4, HSH2D, LDLRAD2, PGBD5, SARM1, RESP18, SERPINB8P1, ZNF619, BAHCC1, SLC19A1, GSDMB, FAM78A,
CALCOCO2, AC037486.1, ABCD4, AL355001.1, PSMB8-AS1, MIR124-3, ENSG00000233483, CRNKL1, ENSG00000255968, RPL24, LOC105274304, AC010145.1, FAM168A, CNTNAP3C, EML4, MIR4512, AC012615.2, ENSG00000259265, ENSG00000272524, SCAMP1, CHMP7, INO80, LOC124902105, LYPD6, SNORA74C-1,
C4BPA, ATP7A, AC127496.4, SLC66A3, RCCD1, BCL6, PCA3, GRB2, HIVEP1, LRRC37A11P, AL513211.1, ENSG00000228065, PTPDC1, POLR2C, ANKRD45, AC018521.3, ENSG00000261239, TH, GALNT4, ZNF25, LOC102723324, ENSG00000159712, SSNA1, RPSAP65, SOX8,
C6orf52, EIF4E1B, ENSG00000259288, IGLV1-36, NABP1, GLS, AC073578.2, GCK, MIR3124, GAPDH, MAMLD1, COL15A1, LINC01149, SDHAP1, STX2, EGLN2, MIR3621, SEC1P, POLE4, CGRRF1, ENSG00000253483, UNC93B1, LOC105371734, TMEM123, EGF,
ATP1B3, EMG1, GPER1, Z94721.1, ENSG00000274836, GAL3ST1, B3GLCT, POLR3K, TFAP4, AC073508.3, CEP57L1, IFT74-AS1, MFSD6, RPL11P5, ALDH2, IFT88, ENSG00000279135, LRRC23, MIR3659, CBR4, RPL23AP8, MIR548BA, ALDH1A2, HACL1, PCED1B-AS1,
SIDT2, ENSG00000223508, ALG14, RNU6-580P, CHMP2B, AC002551.1, STX18, ABHD10, RNY1P11, SLC25A46, ENSG00000262728, TMTC4, PTK2B, PKIB, ZNF687-AS1, ADH5, AL590438.1, DNAJA4-DT, SELENOT, ENSG00000258301, SPRING1, MCMDC2, NIPBL, VTA1, INTS13,
PARGP1, RNU6-35P, RFESD, MIR580, RN7SL36P, EOLA2, AC091062.1, ENSG00000256540, TECR, TIGD7, DGKE, NRSN1, LINC01956, EXTL1, ANGPT1, LRGUK, RAB3IL1, DCHS1, CEP41, MLF1-DT, LMAN2, CCNE1, SYNRG, GON4L, TOX-DT,
CREBBP, ZNF350-AS1, SEC22A, PLCB3, HAL, DUSP14, TGM1, PLCD3, CHMP1B, ZFP28-DT, ENSG00000258955, ENSG00000237643, TMX2, MED24, TASP1, RPS4X, ZZEF1, ENSG00000249284, DLL3, AC116025.2, TRGV10, RILP, TMEM221, ATRAID, TTBK1,
SETD2, C6orf47, ST6GAL2, ENSG00000182621, RN7SL555P, LYPLA2, RAB26, RXRB, AC009318.2, FAM135A, ANGEL1, ZNF850-DT, NELFA, STIM2-AS1, MIR4664, RCN3, LRP1B, ENSG00000256963, ZFP69B, SAMD9L, CCT6A, ITGB7, ENSG00000254483, MIR4458HG, LOC101927413,
ENSG00000260899, RNU6-437P, KBTBD3, ENSG00000267278, CLECL1P, TP53I3, ENSG00000234350, TMEM256, AC005332.1, SNED1, CD68, LOC100421658, GUSBP11, ENSG00000254635, LINC02458, RAD9B, ENSG00000226427, ENSG00000270673, TRAPPC10, AC079336.1, LINC00667, AP006333.1, F5, ZNF658, KLF15,
ETV2, FBXO22, ENSG00000253186, MBNL2, ABHD1, LINC00278, ENSG00000227398, RASIP1, NLGN2, FXN, RN7SKP59, SAP30-DT, AC089999.2, AC087222.1, MICALL2, PAX6, AC005538.1, KPNB1-DT, ENSG00000270868, RND2, SH3KBP1, TTF1, REN, NTF3, CGNL1,
DCAF10, AC005013.1, RSPH3, NKG7, HDAC2, HSPA4L, AL512380.2, PREP-AS1, RN7SKP253, RPLP0, LINC02324, ERBB2, NACA, RNU4-66P, ENSG00000249985, LZTR1, HPGDS, RNU6-169P, QRSL1, CCDC174, AC084082.1, NACA4P, THADA, LAMP1, NOSIP,
ACTMAP, PPM1H, IGLV4-3, RPL29, RNU6-1236P, PDE2A-AS1, CCDC18, OPRL1, LOC105372703, RPS4XP16, ENSG00000248587, ENSG00000106540, ANO4, ENSG00000212743, ENSG00000216657, ACSF2, ENSG00000258288, AC090510.3, AL359397.1, ANO10, LINC01844, ENSG00000263884, TCP10L, PRSS30P, GZMM,
TMEM168, NRSN2-AS1, ENSG00000241695, AP001496.2, STYXL1, ENSG00000225760, CSRP1-AS1, BHLHE40, ENSG00000224358, TMPRSS5, RN7SKP134, SRP19, AL592431.2, SORT1, ABCC8, MYL12A, NDUFA3, PIEZO2, ENSG00000272277, COX6B1, PRSS54, MRPL18, CD37, PLA2G15, FNDC11,
ZNF790, LSM1, ENSG00000242073, PLCL2, STIL, LOC730668, SOCS2-AS1, ZPR1, RHOT1, MIR6124, EOLA1-DT, KCNH7, ENSG00000234062, ENSG00000221031, RGL3, TFAP2C, ENSG00000250339, TTC12-DT, ENSG00000259555, SCYL2, RNF146, CAAP1, IL17RB, LOC124900517, RPLP2P4,
MT-ND3, RSPH1-DT, LAGE3, AP000757.2, MELTF-AS1, LOC107985532, RPS29, TEKT1, ENSG00000272741, GLDC, TRAV10, ENSG00000258051, RUMY1, MTATP6P26, AZIN1, H3P7, MBD5, RBM47-AS1, RN7SKP155, ENSG00000280200, TOMM7, PSMA6, ENSG00000279329, SLC25A33, ENSG00000280265,
TBX3, NUDT8, ENSG00000280215, AL121944.1, SLC37A4, PTGER2, TRDMT1, ENSG00000248491, AC104365.3, RIPOR3, GARIN5A, LINC02875, MIR1471, KLHL8, ENSG00000249996, PDP1, AP001005.3, RNU6-792P, ENSG00000271784, ENSG00000253907, FLJ46284, AC104123.1, ASB6, AC008443.4, AKAP3,
ENSG00000267002, FBXW9, RNU4-1, LRRC20, SUV39H1, LOC105372430, ENSG00000196295, CTSK, ACO1, AC005154.3, SPCS3, ZFPM1-AS1, PLEKHB2, PACRGL, IRF7, KAT6A, ATAD3B, GCLM, CCT4, RNU6-1262P, EPCIP, SNHG28, GALNT12, SIRT4, NEUROG2-AS1,
Z98752.4, AL139246.1, MIR370, ENSG00000267140, SNORD12C, AC083801.2, HDLBP, LRG1, ADGRL1, FLJ38576, PET117, VIPR1, PNMA2, RNA5-8SP5, NUP93-DT, DENND1C, STXBP5, PPP6C, ENSG00000237920, ENSG00000251131, H2BC11, PIGZ, CREB5, PACC1, A1BG-AS1,
PSMB4, NLRP6, LOC105372066, DUSP1, DENND1A, EDEM1, ARAP2-AS1, ARFGAP3, AC092720.1, ARPC3, LINC00636, ENSG00000279865, DNM3, FAM86GP, YBX1, TRAV9-2, MITF, ZNF136, ICAM2, SUMO2, ENSG00000233081, AL138963.1, ZNF888, SLC39A1, PARAIL,
WDHD1, RGCC, TRMT1L, AMN, ASPNAT, NIF3L1, TPD52, AL137246.1, CDKN2A, LINC02470, SERPINB11, ZNF252P, HOXA1, CYP3A4, AC116036.2, KRTAP5-5, GHRL, RPGRIP1, ENSG00000226976, HAPSTR2, ZNF500, TANGO2, CACUL1, ENSG00000234775, ENSG00000238279,
GAK, AC114812.2, NPW, BCL6B, LOC124900175, IFT20, FAM229A, AL162713.1, CLPSL1, SULT1A2, NMT1, ADIPOR1, ALKBH7, FAT3, KRT5, EEF1AKMT3, AL390962.1, ATP5PF, ZNF529, PYM1, CD200R1, RNU6-369P, AC010205.1, ITGA9-AS1, HAO2,
ACAP1, LINC01664, STARD5, SPPL2A, GPR89P, FOXD3-AS1, PHETA1, TBX5, ENSG00000272389, ENSG00000217825, RHOA, SEC31B, XTBD1, AC022784.3, TINAGL1, RNVU1-27, SNORA74B, ENSG00000277099, NEK2-DT, CETN3-AS1, BORCS8, ENSG00000258101, GGCX, PPM1G, SLC10A7,
ARC, ZNF442, NORAD, RAPH1, SLC44A2, BCKDHA, RPL37A, YIPF3, SLC52A2, TRAK1, ANXA7, ENSG00000234193, LOC100419073, RNA5SP278, FGFR1, AC027419.2, DUSP10, NIBAN3, PLCD1, RSPRY1, ENSG00000281676, PRRC2B, NPM3, ENSG00000239944, PHACTR1,
LOC100420879, SHPRH, COBL, RSRC1, MED6, LINC01890, APOBEC3G, FNDC5, ZNF93, MIR1224, ENSG00000242062, AC007780.1, ENSG00000254988, C9orf163, PCGF3-AS2, MTO1, ENSG00000204055, C22orf46P, RHOG, NT5DC1, PKMYT1, ENSG00000168746, SH2D3C, ENSG00000269303, TEC,
AC099343.2, TMED10, ERCC6L2, RNGTT, ZNF830, OSTF1, MIR589, ACADL, ZNF776, RBFOX2, RPL23AP61, AC079949.1, EIF4BP4, SNORA30B, SUMF2, CASC2, ENSG00000249898, SDC4, ITGB1, POLR1A, CEP250, PPP1R26, RAB11B, CNOT12, FITM2,
DNAAF1, PRPF39, USP45, HPGD, MIR5698, TP53BP1, ENSG00000235079, PAICS, LIN54, TLCD4-RWDD3, RRP12, CARD19, EIF2S1, ZNF700, RNU6-1060P, ENSG00000271587, NUDT9, STX12, ENSG00000247381, AC010327.5, SLCO3A1, TM2D3, COPB2-DT, PPM1D, ENSG00000249215,
TTC7B, SAXO3, H2BC15, ITM2B, AC135166.1, POGK, POU3F1, GPRASP1, PRR30, GLUD1P2, TMEM212, BANP, SMG7, RNA5SP197, SSTR5-AS1, SUGT1P4-STRA6LP, PODXL2, BRI3P2, NKPD1, FAM95B1, HNRNPMP2, TYW5, ZNF548, ENSG00000223910, EPRS1,
TMEM177, PIGA, FAM221B, ENSG00000280968, ANG, ATP6V1B1, CELF4, ENSG00000223398, FZD6, AMIGO1, CCNDBP1, MBLAC2, ENSG00000215154, IRAG2, MAPRE3-AS1, Z97205.1, MYLIP, ZNF438, STAG1, CLDN14, POLE, CRAT, PTPRG, LOC101928295, AL136115.2,
AC027796.1, TEAD1, PHLDA3, RNA5SP19, RN7SL556P, WDR44, ALG12, AC103739.2, AC239803.1, TMEM42, USP27X-DT, CCDC175, CNEP1R1, MAP4K2, LINC03048, ENSG00000251012, AC011840.4, NDOR1, ISM1, NFKBIA, EPS8L1, PIK3CG, ZKSCAN7, ZNF397, FAHD2B,
RGS3, SERHL2, ZBTB24, ZNF692-DT, TRPM6, TTC28, IAPP, AC004241.2, ENSG00000279294, LINC02739, ENSG00000267174, ENSG00000259661, VPS53, AC100791.2, AC051619.7, FPR2, USP32, AL162231.2, C1orf116, ENSG00000234685, DNMBP, RASSF7, CYSTM1, ENSG00000226942, AC138123.1,
ITGB1BP2, LOC100422188, AC134043.2, WAPL, TICAM1, RNU6-7, C1orf21-DT, CNTN2, ATP5F1B, MAP3K4, FAM174C, MRPL51, RNF212, PCED1B, ENSG00000136315, GRIK1-AS3, CD101-AS1, LINC02372, IRF1, SIRPA, CAPN2, SLC39A14, PGBDF, RPUSD4, PBDC1,
PGAP4, ZNF44, SFXN2, RNA5SP155, LINC02518, SLC22A14, TG, PGM2, ENSG00000279277, TBKBP1, CBL, LOC124900192, LDLRAP1, MIR7977, EOLA1, WNK1, VPS36, NCBP2L, YAE1-DT, ALG11, IL7, IRX2, SSR4P1, LOC101927377, BLOC1S5,
SLC28A2-AS1, ENSG00000256717, APH1A, AL390835.1, PCDHGC5, ANKRD36, DGCR2, CTAGE1, SOWAHD, RAB40B, KLB, ZNF572, TRAV41, DDX56, MXD3, NANS, LINC01707, LYL1, TLR5, LGALS16, TENT4A, E4F1, AC010525.1, PCDH1, MRM3,
AC009495.3, BMPR1AP1, SCRIB, HAGLR, ENSG00000254481, DENND5B, GSDMA, UPP1, CDC26, SNHG3, ENSG00000226803, RNA5SP433, RN7SL726P, ACKR5, LINC02420, MIR1976, BBLN, SLC71A3P, ZAN, WASHC2A, PUS7L, AC005696.2, SNCAIP, UGCG, SCGB1C1,
HMGB1P50, RN7SL14P, PROS1, NR2F1, ENHO, SF3B1, MMADHC, MKLN1-AS, TDP2, AL358613.2, RGS22, DYNC1LI2, PLEKHM1, AC139887.4, COL18A1, SYT12, ENSG00000260488, TBC1D8B, AAGAB, FAM131C, BAD, AL390860.1, HSF2, ENSG00000233723, WNT3,
NOL9, FRS3, RNU6-1156P, ATG7, ENSG00000258674, MCM10, CMIP, SNORD1B, AKAP2, GLB1L3, STX4, MIR153-1, LDHD, AC004023.1, SREBF2, C1QL2, PLXDC2, ENSG00000261332, RPS15AP37, PABPC1, COL5A1, ORMDL1, ENSG00000226212, AC092171.4, MRPL2,
CRYL1, ENSG00000251123, ZNF808, CIRSR, PPP1R3D, IFT25, RNU6ATAC20P, NMRAL2P, PROCR, RNU6-900P, AC004542.1, KRTAP5-AS1, KCTD16, ENSG00000238058, AL138831.2, SNORD115-5, SRP14P2, LOC105373888, MAP4K4, ABLIM1, MIR6889, ITGB3, ASCC1, ARHGAP28, RTEL1,
ABI2, MRPL14, MIR4281, NR5A1, SCIN, CHD3, ENSG00000258571, LOC124902860, OSBPL5, PPP2R3A, GVQW3, SHMT2, NAT1, SLC6A12, PSPH, MMUT, PALD1, ZZZ3, NUDT14, ZNF233, ERCC1, WDR13, ENSG00000273030, CYP2T1P, MPLKIP,
CDYL2, LOXL1-AS1, TSHZ1, CRB1, AL132801.1, MCAM, FBXL7, BPI, HSP90AA1, PTP4A2, LNPEP, CALB2, AL035404.2, NLRP3, NAP1L5, DGKD, RBM6, DANT2, PPTC7, RINL, TGDS, SGMS2, GNG7, ANLN, DUS1L,
TTC16, LINGO1-AS2, CHRNG, BORCS5, PTPN22, SYCE1L, SLC30A3, MRO, ZC3H6, SH3PXD2B, MED14, EEF1A1, EIF3M, RHOB, LMNB1-DT, WDR1, ENSG00000239607, RB1CC1, POLE3, NUDT6, GDPD1, FSTL5, GCNT1, FAM220A, DDX47,
LMF2, ENSG00000250391, ENSG00000258620, PRDM13, NME7, PSMG3-AS1, SCG2, ARMC10, SDSL, COMMD8, SNORD114-14, AC090826.2, ENSG00000282381, SASH3, ALMS1, EXOG, EMBP1, PSTK, CDHR2, ENSG00000233859, MYO1G, HLA-V, CRAMP1, MCHR1, HOXA10,
GPN3, ENSG00000236777, AL592494.2, TMED7-TICAM2, IL12RB1, MSMP, LOC107986400, LINC03033, ZNF398, UBASH3B, PPM1K, LRRC45, EVA1CP1, VSTM5, TREM2, IL16, ARF4, LOC107984195, ENSG00000254562, CXXC1, AC128687.2, MT-RNR1, CRBN, CIMAP3, C19orf48P,
LOC124905119, MORN1, MIR3945, ENSG00000224647, AC105345.1, SERPINB13, CPAP, AL157832.1, ZNF688, GPR3, ATP5MC2, TXNRD1, AC061975.1, RNF8, KIRREL3, SHF, LRSAM1, SPRY1, AL158152.2, SPIN2B, AL356481.2, TXNDC9, ZNF284, ENSG00000253882, TMEM220,
PRORSD1P, ERC1, ENSG00000253874, NDP-AS1, CD302, CYP26A1, TMX4, SERPINB9, MINDY1, IRF2BP1, WRAP53, NAA15, TBX21, GET3, ENSG00000239969, ENSG00000260475, RNU6-1167P, LOC101927914, GLI3, ENSG00000228350, GOLGA2, CCDC28A, PNPLA8, ENSG00000231027, AC087521.1,
NPM2, AC022167.2, CTC1, POM121L2, ARHGEF9, SCAND3-AS1, AGPAT3, ENSG00000236021, FUT2, TEF, LPIN3, MIR4325, ZMYND11, UBE2C, CECR2, ENSG00000258657, FAM86FP, GNPAT, ARHGAP17, DUSP4, AC125494.1, RAB40C, GTF2A1-AS1, ENSG00000224570, ENPP7P14,
ENSG00000266441, LOC124904441, SCO2, PDAP1, CCDC34P1, GOSR2, SFN, BLTP3A, MDP1, LSM3, PAIP1, AC096586.1, MIR1227, LOC101929408, ENSG00000248278, ENSG00000273637, ZBED8L, VASP, FAIM2, RPLP0P3, ENSG00000267110, ZFP36L1, IGFBP3, AP000317.1, SYNGR2

Factor: NFE2 (nuclear factor, erythroid 2)
